Organism: Mus musculus
Source: Gene Ontology annotations
Aspect: cellular component
Evidence codes: IBA biological aspect of ancestor; IEA electronic annotation; ISO sequence orthology; ISS sequence or structural similarity

Genes annotated directly (6):
- Cetn2 (centrin 2): part of, ISS; IEA; ISO
- Cetn3 (centrin 3): part of, ISS; IEA; ISO
- Eny2: part of, ISS; IBA; IEA; ISO
- Mcm3ap (minichromosome maintenance complex component 3 associated protein): part of, ISS; IBA; IEA; ISO
- Pcid2 (PCI domain containing 2): part of, ISS; IBA; IEA; ISO
- Sem1 (SEM1, 26S proteasome complex subunit): part of, ISO

GO term: transcription export complex 2
A protein complex that couples SAGA-dependent gene expression to mRNA export at the inner side of the nuclear pore complex (NPC). The TREX-2 complex is tethered to the inner side of the NPC via the nucleoporins Nup1 and Nup60; in S. cerevisiae it contains Sac3p, Thp1p, Sem1, Sus1p and Cdc31p.
Identifier: GO:0070390
Synonyms: Sac3-Thp1-Sus1-Sem1-Cdc31 complex; TREX-2 complex
Parent terms: is a nuclear protein-containing complex
